# developmental and epileptic encephalopathy 89

Organism: Danio rerio
Source: Alliance of Genome Resources disease annotations
Evidence codes: IEA electronic annotation

A developmental and epileptic encephalopathy characterized by onset in the first days or months of life of seizures, profound global developmental delay with impaired intellectual development, absent speech, axial hypotonia, and spastic quadriparesis that has material basis in homozygous or compound heterozygous mutation in the GAD1 gene on chromosome 2q31.1.

Associated genes (2):
- gad1a (glutamate decarboxylase 1a): implicated via orthology, IEA based on GAD1 (Hsa)
- gad1b (glutamate decarboxylase 1b): implicated via orthology, IEA based on GAD1 (Hsa)

Identifier: DOID:0112223
Synonyms: DEE89; early infantile epileptic encephalopathy 89
Parent terms: is a early infantile epileptic encephalopathy; is a autosomal recessive disease; is a developmental and epileptic encephalopathy
